# GOBP_POSITIVE_REGULATION_OF_TELOMERE_CAPPING

Organism: Mus musculus
Source: MSigDB 2026.2.Mm, GO biological process

positive regulation of telomere capping

Members (7):
Ankrd66, Rtel1, Hnrnpd, Tnks2, Tnks, Nabp2, Potefam3a

Exact source: GO:1904355
